Set: Wnt signalosome
Species: Homo sapiens
Database: Enrichr library Jensen COMPARTMENTS
Set type: proteins located in a subcellular compartment
Resource: http://compartments.jensenlab.org/

Genes (10):
FZD1, DVL3, LRP6, LRRK2, LRP5, WNT2, APC, CTNNB1, WNT3, DVL1
